Gene list: 18977325-Figure5f
Species: Homo sapiens
Database: Harmonizome dataset GeneSigDB Published Gene Signatures
Study: PMID:18977325
Link: http://genesigdb.org/genesigdb/signaturedetail.jsp?signatureId=18977325-Figure5f
Set type: PubMedID
Association: gene-PubMedID associations by PubMedID of publication reporting gene signature
Measurement: association by data aggregation

Genes (33):
ABCG1, ADAM19, ALAD, ARHGEF1, CD38, CD48, CDCA3, DYRK1B, GPSM2, GSTCD, HDAC9, IFT122, INTS12, KLF2, KNTC1, LSM7, LYN, METTL4, MORN1, OSBPL11, OXR1, PBK, PBXIP1, PIM1, PPP1R16B,
PTPRCAP, RAI1, RASGRP1, SHC1, SLC12A6, SP4, VRK3, WDR33
